647-V
Homo sapiens, Harmonizome dataset COSMIC Cell Line Gene Mutation Profiles

Set type: cell line
Association: gene-cell line associations by mutation of gene in cell line
Measurement: gene mutation by data aggregation

Genes (643):
NCOR1, OR1S2, ZNF766, ESF1, SUPT6H, IFNA14, PLEKHG4B, SETD1A, HELZ, VTCN1, STAG3, TENT2, FRYL, ZBTB22, PRB2, LAIR1, RSAD1, GAREM1, E4F1, UBR5, MEGF8, SAMD13, SEMA4A, LY6G6E, NRIP1,
TUB, BDKRB2, KLHL18, FCRL6, ARHGEF15, HAUS6, NFIC, NF2, BIRC8, OSBPL5, RNF10, NUDT17, ENPP1, DDB1, MCM3AP, ZBTB35, PARP12, DIP2C, GRK7, WSCD2, MAP4, LGMN, ZSCAN5DP, OR2A2, TICAM1,
MICAL2, C2CD5, MIR3654, SYNE2, CADPS, NUDT1, ZBED2, LILRA3, BRAT1, ICE1, CPNE7, NBPF3, CAVIN1, OSBPL6, ZPR1, GRIP2, NT5DC1, POGLUT1, ZFPM2, ZCCHC8, PIK3C2G, CFAP46, C6, SMURF2, OR5W2,
KIAA1671, TTPA, ZNF774, NEU2, DAXX, PLXNA4, PIK3C2A, PRSS16, WDR83, BAZ2A, MSH2, CTAGE1, DCAF10, CBFA2T2, ADAMTSL2, SLC13A3, GDAP1L1, PLEKHG4, RNF212, CYB561A3, TNFRSF17, VCPIP1, POLR2G, VWA5B2, SLC19A2,
ACY1, DENND5A, GET4, FNBP1, SYCP2L, CFAP74, OR6B2, DCHS2, KAT2A, BTNL2, CACYBP, CARD6, VPS52, XIRP1, FOXJ3, ABCA4, TCHH, NME7, BFSP2, SIK1, TMEM54, BZW1, PRKD1, FBXL7, LEO1,
TOP3B, GLRB, ACKR1, LRP1B, MFRP, RAG1, PCDHB10, FES, SBNO2, BCAR1, DUS3L, GRIA1, ACLY, ZFP82, MCCD1, OBSCN, PSMD5, RPN1, ZNF445, PDP1, AR, CDKL2, SRRM3, CSPP1, SLCO1B7,
LCK, RPS6KA6, TRAF2, CEP152, PLCE1, ARAP1, CREBBP, GUCY1A1, ELAPOR1, EIF4G3, GAPDHS, CNTNAP5, COL5A1, XKR4, DEFB113, FXYD5, PCDHB2, ARHGEF37, AKT3, DOCK8, P2RX2, FBXO46, MIOS, MAMDC4, ZNF70,
SPTBN5, FBXL5, CBLL2, ADGRL2, EEF1DP1, PTPRD, CDC45, RLF, POTEC, DMRT2, TRPV2, PAQR8, SRF, TNIP1, LRRC56, STAU1, ARL1, AOX1, PTPN7, SLC10A3, SYT4, PHF20L1, POU5F1, AHNAK, PTPRB,
ZBTB12, FBP1, CERS2, HERC1, RBM3, ROBO1, MAGEC1, DNAH7, AGBL5, CDYL2, TRIM16L, SSC4D, CCR2, FAT4, LAMA1, MYO10, ALDH8A1, SRBD1, DENND2D, FAM193A, MRPL28, CEP112, TCP10L3, CNOT6, RPL12,
CHRD, NBPF10, H2BW1, FAM86B2, TRIM51, MAGI1, ERBIN, KRTAP5-2, PLIN4, MUC6, NEDD1, TRIM5, ST6GALNAC5, DNAI4, TECRL, INO80, YAP1, MUC13, RNF167, MIOX, MYH3, MMRN1, WWC3, HHIPL1, SPACA1,
DPYD, BIRC5, PDE7A, CLSTN1, SIGLEC12, WDFY4, TDRD6, ITGAX, PADI4, OLIG3, ATXN1, TTBK1, GPLD1, PTPRA, IGSF9B, NCAPD3, EIPR1, NRF1, SLC6A12, CHD1L, USP32, RBSN, UGT2B15, ZNF814, ZNF252P,
KCNA2, WDR72, ADAMTSL4, SRL, MYO5A, FOXA3, ADGRE3, CENATAC, PRKD2, APOB, SIPA1L1, AASDH, TNXB, NUDCD1, FRAS1, BTLA, NEB, EML6, LRRN1, SEMA4D, DUOXA1, GDF6, CAMSAP3, LRATD1, DST,
USH2A, DIAPH2, SREBF1, LAMC1, SIPA1L2, CORIN, KCNE4, FER, OR8D2, CHN2, GRK4, RB1, BLTP1, PCDH11X, ZNF546, SACS, ALDOB, DCDC1, SPATA20, MINAR1, GLB1L2, ACTL7B, GOLGA6L10, ELMO2, SCIN,
EXOC3L1, PRUNE2, HDDC3, IL12RB1, ADORA3, ARFGEF3, ZFP28, SMARCE1, HSPA12A, RPUSD4, EP300, NFIX, AKAP6, SLC5A7, APPL2, KRIT1, SYNCRIP, JCAD, NPSR1, ITGA3, DBT, VPS13B, ANKS1A, MXRA5, SVOPL,
ACOX2, DNAI7, NRCAM, RALGAPB, OR2AG1, KNDC1, AKAP9, TRPM6, FLNC, SORT1, ATP2A2, RBM6, CTNNA3, PI4KA, HTR3C, RBM43, ZSCAN1, RNF181, LFNG, KCND2, DHX30, OR4C46, PLCG1, SPRTN, CHRM4,
A2ML1, MKKS, SLC26A4, TJP2, PBXIP1, ACYP2, STK38L, RPL4, MAST4, ABCB10, HLA-C, TMEM237, MSANTD3, TBX15, NCOR2, SMOX, NPFFR1, HMCN1, CDKN1A, MAST1, COL7A1, NEUROD4, DELE1, RHOT2, TMEM38A,
ZNF507, CUL9, MUC16, MDM4, SRRM1, HRG, ZNF397, MCM2, SPTLC3, GOLGA8A, RAPH1, DENND4A, NACA, GNAS, ZNF324, ABCA13, WDR87, GSTA1, SVIL, CLK2, CSMD2, ADAMTS15, DARS2, CACNA1B, PBRM1,
SPATA31F1, TJP1, IL12RB2, CACNB4, TCEA3, EME2, GJA4, DHTKD1, SYVN1, LGALS9C, CDH4, STYXL2, PCDHGA6, MYH4, ZNF260, ELF4, MTA3, DYSF, CSMD3, ATPAF1, MYO9A, SLC5A11, CC2D1B, MUC12, CMAS,
EIF2AK1, NCK1, DNAH8, ELOVL5, ARHGEF26, SLC60A1, ITGAM, KRTAP19-1, HBP1, SEPTIN9, CDH23, ANKHD1-EIF4EBP3, ANK2, ME3, IRF6, OR7G2, AAGAB, CYP2E1, OBI1, SLC6A17, TMCC2, OPLAH, DISP3, LYAR, NRXN1,
REEP6, DDX11, TLE4, PKD1L1, EPB41L1, YY1AP1, ANXA4, KDM1B, FBLN1, MTMR6, EXD3, RANBP3, METTL2A, PDZD4, CR1, D2HGDH, CACHD1, PLEKHH3, GSTA5, MIS18BP1, VPS13A, MORC1, SPAG5, ST18, ACSL4,
ATL3, FOXE3, MST1R, ZBTB38, EYS, PIP5KL1, SCAP, BAIAP3, GSAP, STRAP, ZNF160, SNTB1, SSH2, MIB2, CASKIN2, IL17RE, TRPM1, YOD1, KCNK13, FOXA1, FLAD1, APOL3, LATS1, TTC21A, SLC20A2,
DCST2, PHF3, MAPK13, CHTF18, OGG1, MEGF11, ATRN, KBTBD12, PMPCB, FAT3, CDH22, FZD4, MUC17, HIVEP2, FUT6, MED25, CD207, H2AC16, TTI1, CACNA1D, ATP2A3, PRR14, PRKCZ, GTF2B, CCDC117,
RPS6KB2, ESPL1, DALRD3, ATAD2, DUSP7, KCNA5, PTPN6, SLITRK5, ANO6, RP1L1, MCM9, TTN, OR4X2, ANKRD13A, WASHC5, CHRNA4, CALCRL, CA6, CRIPAK, HLA-B, MZF1, OR2T10, NTNG1, SYNPO2, ENTPD4,
FRMD8, ZNF423, IMPG1, OR52M1, TMEM132C, PCMT1, SIK3, UBASH3A, TREML2, STIL, ACTG2, ZNF425, AASS, DNAH11, RMND5A, TLL1, ARMCX4, ZBTB7B, LRBA, IMP4, VPS35, DMTN, KRT16, STOM, APCDD1,
SIM2, ADGRD1, ITPR1, ZC3H4, SERPINF1, EID1, TMEM132B, CDKN2B, HYDIN, CNOT1, BIN1, SKAP2, KDM6A, PCYT1B, MAP3K10, TACC1, PCLO, COL6A6, RFC3, ERBB2, ZNF12, ABCA2, PKHD1L1, TMEM154, SORCS1,
KRT6B, RPS6KA2, RFC1, HIF1A, LIMK2, BIRC6, CRTC3, NUP153, HDC, ANKHD1, PGK2, ADGRF5, ZC3H13, HSF2BP, SEMA3D, TOM1, ASAP1, TP53
